Organism: Canis lupus familiaris
Source: Gene Ontology annotations
Aspect: biological process
Evidence codes: IEA electronic annotation

Genes annotated directly (1):
- LRRK2 (leucine rich repeat kinase 2): involved in, IEA

GO term: regulation of kidney size
Any process that modulates the size of a kidney.
Identifier: GO:0035564
Parent terms: is a regulation of anatomical structure size; part of kidney morphogenesis
